Kenyon cell
Drosophila melanogaster, FlyBase phenotype annotations (phenotypic class, or the anatomical structure affected)

Intrinsic neuron of the mushroom body. They have tightly-packed cell bodies, situated in the rind above the calyx of the mushroom body (Ito et al., 1997). Four short fascicles, one per lineage, extend from the cell bodies of the Kenyon cells into the calyx (Ito et al., 1997). These 4 smaller fascicles converge in the calyx where they arborize and form pre- and post-synaptic terminals (Christiansen et al., 2011), with different Kenyon cells receiving input in different calyx regions/accessory calyces (Tanaka et al., 2008). They emerge from the calyx as a thick axon bundle referred to as the peduncle that bifurcates to innervate the dorsal and medial lobes of the mushroom body (Tanaka et al., 2008).

Identifier: FBbt:00003686
Synonyms: intrinsic cell of mushroom body; intrinsic neuron of mushroom body; KC; mature Kenyon cell
Parent terms: is a mushroom body intrinsic neuron; is a anterior ectoderm derivative
Child terms with annotated genes: adult Kenyon cell (21); larval Kenyon cell (3); gamma Kenyon cell (27); alpha'/beta' Kenyon cell (5)

Genes whose perturbation gives this phenotype (21):
- Mkk4 (MAP kinase kinase 4): Mkk4<e01485> (somatic clone) PMID:20035736
- Cdk5alpha (Cdk5 activator-like protein): Cdk5α<20C> (adult stage, progressive, somatic clone) PMID:22228754
- mbd (mushroom body deranged): mbd<1> PMID:6799834; mbd<1> PMID:8790424
- Dscam1 (Down syndrome cell adhesion molecule 1): Dscam1<21> (somatic clone) PMID:30778062
- mud (mushroom body defect): mud<4> PMID:19145515; mud<4> PMID:10884435; mud<1> PMID:19145515; 2 more
- Nrg (Neuroglian): Nrg<849> PMID:8790424; Nrg<892> PMID:8478679; Nrg<849> PMID:8478679
- ph-p (polyhomeotic proximal): ph-p<602> (somatic clone) PMID:16495309
- babo (baboon): babo<52> (somatic clone) PMID:20035736
- mbm (mushroom body miniature): mbm<N337>
- amn (amnesiac): amn<28A> PMID:11430809; amn<X8> PMID:11430809; amn<c651> PMID:11430809
- CkIIbeta (Casein kinase II beta subunit): CkIIβ<mbuP1> PMID:16530986; CkIIβ<mbuP1> PMID:12406573
- mbt (mushroom bodies tiny): mbt<P1> PMID:9811608; mbt<P2> PMID:9811608
- ey (eyeless): ey<R> PMID:10903173
- ttk (tramtrack): ttk<804> (somatic clone) PMID:14608664
- chico (chico): chico<1> PMID:22342328; chico<1> PMID:27048332
- Mcm3 (Minichromosome maintenance 3): Mcm3<smu> (adult stage) PMID:27283469; Mcm3<smu> (third instar larval stage) PMID:27283469; Mcm3<smu> (adult stage, somatic clone) PMID:27283469
- Pgam5 (Phosphoglycerate mutase 5): Pgam5<1> PMID:22347370
- bsk (basket): bsk<H15> (somatic clone) PMID:20035736; bsk<flp147E> (pupal stage, somatic clone) PMID:20035736
- bun (bunched): bun<M15> PMID:19328837
- sd (scalloped): sd<SG29.1> PMID:29080790; sd<ETX81> PMID:29080790
- hep (hemipterous): hep<r75> (somatic clone) PMID:20035736; hep<r39> (somatic clone) PMID:20035736

Further genes annotated to more specific terms (36):
AGO1 Atg6 Atx2 CG9003 chic Cul1 Dcr-1 drosha drpr Fmr1 FoxP ftz-f1 fuss GlyRS Hr39 Hr51 Imp mamo Nmnat orion pasha Pen Pi3K59F plum Sema1a
SkpA slmb spt4 Spt5 Strip tko TrpRS usp Uvrag Vps15 Wnt5
